tRNA-2-methylthio-N(6)-dimethylallyladenosine(37) synthase activity
Caenorhabditis elegans, Gene Ontology annotations

Catalysis of the reaction: N(6)-dimethylallyladenosine(37) in tRNA + [sulfur carrier]-SH + AH2 + 2 S-adenosyl-L-methionine = 2-methylsulfanyl-N(6)-dimethylallyladenosine(37) in tRNA + [sulfur carrier]-H + 5'-deoxyadenosine + L-methionine + A + S-adenosyl-L-homocysteine + 2 H+.

Identifier: GO:0035597
Synonyms: i6A methylthiotransferase activity; N6-isopentenyladenosine methylthiotransferase activity; tRNA-2-methylthio-N(6)-dimethylallyladenosine synthase activity
Parent terms: is a methylthiotransferase activity; is a catalytic activity, acting on a tRNA
Aspect: molecular function
Evidence codes: IBA biological aspect of ancestor

Genes annotated directly (1):
- F25B5.5 (CDK5RAP1-like protein): enables, IBA
